Organism: Danio rerio
Source: FishEnrichr library Phenotype GeneRIF Predicted zscore
Set type: genes predicted for the term from their co-expression with genes already linked to it

Genes (109):
- acvr1l (activin A receptor, type 1 like)
- akap12b (A-kinase anchoring protein 12b)
- apela (apelin receptor early endogenous ligand)
- asb11 (ankyrin repeat and SOCS box containing 11)
- atp2b1a (ATPase plasma membrane Ca2+ transporting 1a)
- aurka (aurora kinase A)
- bmp15 (bone morphogenetic protein 15)
- bmp2b (bone morphogenetic protein 2b)
- bms1 (BMS1 ribosome biogenesis factor)
- brd2a (bromodomain containing 2a)
- caprin2 (caprin family member 2)
- ccnd1 (cyclin D1)
- cdc25b (cell division cycle 25B)
- cdc6 (cell division cycle 6 homolog (S. cerevisiae))
- cdh1 (cadherin 1, type 1, E-cadherin (epithelial))
- cdk2 (cyclin dependent kinase 2)
- cdt1 (chromatin licensing and DNA replication factor 1)
- chd7 (chromodomain helicase DNA binding protein 7)
- cnot8 (CCR4-NOT transcription complex, subunit 8)
- ctcf (CCCTC-binding factor (zinc finger protein))
- ctnna1 (catenin alpha 1)
- ctnnb2 (catenin, beta 2)
- cyp11a1.1 (cytochrome P450 family 11 subfamily A member 1, tandem duplicate 1)
- cyp17a1 (cytochrome P450 family 17 subfamily A member 1)
- cyp26a1 (cytochrome P450 family 26 subfamily A member 1)
- ddx27 (DEAD-box helicase 27)
- ddx39ab (DExD-box helicase 39Ab)
- desi2 (desumoylating isopeptidase 2)
- dhx16 (DEAH-box helicase 16)
- dkc1 (dyskerin pseudouridine synthase 1)
- dtl (denticleless E3 ubiquitin protein ligase adapter)
- elavl1a (ELAV like RNA binding protein 1a)
- elovl7b (ELOVL fatty acid elongase 7b)
- epb41l5 (erythrocyte membrane protein band 4.1 like 5)
- epcam (epithelial cell adhesion molecule)
- esco2 (establishment of sister chromatid cohesion N-acetyltransferase 2)
- etv4 (ETS variant transcription factor 4)
- ezh2 (enhancer of zeste 2 polycomb repressive complex 2 subunit)
- fbl (fibrillarin rRNA 2'-O-methyltransferase)
- fdx1 (ferredoxin 1)
- foxi1 (forkhead box i1)
- fzd7b (frizzled class receptor 7b)
- gdf3 (growth differentiation factor 3)
- gmnn (geminin DNA replication inhibitor)
- gna13b (G protein subunit alpha 13b)
- gspt1l (G1 to S phase transition 1, like)
- hcfc1a (host cell factor C1a)
- hdac1 (histone deacetylase 1)
- her5 (hairy-related 5)
- her7 (hairy and enhancer of split related-7)
- irag2 (inositol 1,4,5-triphosphate receptor associated 2)
- jmjd6 (jumonji domain containing 6, arginine demethylase and lysine hydroxylase)
- kri1 (KRI1 homolog)
- ldb1b (LIM domain binding 1b)
- llgl2 (LLGL scribble cell polarity complex component 2)
- mapk14a (mitogen-activated protein kinase 14a)
- mcu (mitochondrial calcium uniporter)
- metap2b (methionyl aminopeptidase 2b)
- mid1ip1l (MID1 interacting protein 1, like)
- mkks (MKKS centrosomal shuttling protein)
- mtrex (Mtr4 exosome RNA helicase)
- nanog (nanog homeobox)
- ncapd2 (non-SMC condensin I complex, subunit D2)
- ncaph (non-SMC condensin I complex, subunit H)
- ninl (ninein-like)
- nipblb (NIPBL cohesin loading factor b)
- nsmaf (neutral sphingomyelinase (N-SMase) activation associated factor)
- nucleolin (nucleolin multifunctional protein)
- pak4 (p21 protein (Cdc42/Rac)-activated kinase 4)
- pnn (pinin, desmosome associated protein)
- pou5f3 (POU domain, class 5, transcription factor 3)
- pwp2h (PWP2 small subunit processome component)
- rac1a (Rac family small GTPase 1a)
- racgap1 (Rac GTPase activating protein 1)
- rarab (retinoic acid receptor, alpha b)
- rbpja (recombination signal binding protein for immunoglobulin kappa J region a)
- ror2 (receptor tyrosine kinase-like orphan receptor 2)
- rrm2 (ribonucleotide reductase M2 polypeptide)
- ruvbl2 (RuvB-like AAA ATPase 2)
- sae1 (SUMO1 activating enzyme subunit 1)
- sall4 (spalt-like transcription factor 4)
- sass6 (SAS-6 centriolar assembly protein)
- slc43a1a (solute carrier family 43 member 1a)
- smad5 (SMAD family member 5)
- smarca4a (SWI/SNF related BAF chromatin remodeling complex subunit ATPase 4a)
- smyd5 (SMYD family member 5)
- snai1a (snail family zinc finger 1a)
- snu13b (SNU13 homolog, small nuclear ribonucleoprotein b (U4/U6.U5))
- snw1 (SNW domain containing 1)
- sox11b (SRY-box transcription factor 11b)
- sox19b (SRY-box transcription factor 19b)
- sox3 (SRY-box transcription factor 3)
- sp1 (sp1 transcription factor)
- ssrp1a (structure specific recognition protein 1a)
- st14a (ST14 transmembrane serine protease matriptase a)
- tbp (TATA box binding protein)
- tbx16 (T-box transcription factor 16)
- tdgf1 (teratocarcinoma-derived growth factor 1)
- tjp3 (tight junction protein 3)
- tmprss4a (transmembrane serine protease 4a)
- tnpo2a (transportin 2a)
- tp53 (tumor protein p53)
- ttk (ttk protein kinase)
- uhrf1 (ubiquitin-like with PHD and ring finger domains 1)
- urb2 (URB2 ribosome biogenesis homolog)
- vgll4l (vestigial like 4 like)
- vox (ventral homeobox)
- vrtn (vertebrae development associated)
- znf574 (zinc finger protein 574)

Set: activation of MAPKK activity
